Mowat-Wilson syndrome
Xenopus tropicalis, Alliance of Genome Resources disease annotations

A syndrome characterized by distinctive facial features, intellectual disability, delayed development, Hirschsprung disease and has material basis in de novo heterozygous mutation in the ZEB2 gene on chromosome 2q22.

Identifier: DOID:0060485
Synonyms: Hirschsprung disease mental retardation syndrome; microcephaly, mental retardation, and distinct facial featrues, with or without Hirschprung disease; microcephaly, mental retardation, and distinct facial features, with or without Hirschsprung disease; MOWS; ZEB2-RELATED CONDITION
Parent terms: is a autosomal dominant disease; is a Hirschsprung's disease; is a intellectual disability; is a microcephaly; is a syndrome; is a Facies
Evidence codes: IEA electronic annotation

Associated genes (1):
- zeb2 (zinc finger E-box binding homeobox 2): implicated via orthology, IEA based on ZEB2 (Hsa), Zeb2 (Mmu)
